Organism: Dictyostelium discoideum
Source: Gene Ontology annotations
Aspect: molecular function
Evidence codes: IEA electronic annotation

Genes annotated directly (1):
- tkrA: enables, IEA

GO term: glyoxylate reductase activity
Catalysis of the reaction: glycolate + NAD(P)+ = glyoxylate + NAD(P)H.
Identifier: GO:0106345
Parent terms: is a oxidoreductase activity, acting on the CH-OH group of donors, NAD or NADP as acceptor
Child terms with annotated genes: glyoxylate reductase (NADPH) activity (1)
